Organism: Escherichia coli K-12
Source: Gene Ontology annotations
Aspect: molecular function
Evidence codes: IBA biological aspect of ancestor; IDA direct assay; IEA electronic annotation

Genes annotated directly (1):
- codA: enables, IDA PMID:21604715; IBA; IEA

GO term: isoguanine deaminase activity
Catalysis of the reaction: H+ + H2O + isoguanine = NH4+ + xanthine.
Identifier: GO:0035888
Synonyms: 2-hydroxyadenine deaminase activity; 2-oxoadenine deaminase activity
Parent terms: is a hydrolase activity, acting on carbon-nitrogen (but not peptide) bonds, in cyclic amidines; is a deaminase activity
